col4a6
Homo sapiens, Harmonizome dataset GeneRIF Biological Term Annotations

collagen, type IV, alpha 6. This gene encodes one of the six subunits of type IV collagen, the major structural component of basement membranes. Like the other members of the type IV collagen gene family, this gene is organized in a head-to-head conformation with another type IV collagen gene, alpha 5 type IV collagen, so that the gene pair shares a common promoter. Deletions in the alpha 5 gene that extend into the alpha 6 gene result in diffuse leiomyomatosis accompanying the X-linked Alport syndrome caused by the deletion in the alpha 5 gene. Alternative splicing results in multiple transcript variants encoding different isoforms. [provided by RefSeq, Dec 2013] (NCBI Entrez Gene Database, 1288)

Set type: biological term
Association: gene-biological term associations from literature-supported statements describing functions of genes
Measurement: association by literature curation

Genes (3):
- CLU (clusterin)
- COL4A6 (collagen type IV alpha 6 chain)
- TPM2 (tropomyosin 2)
